PSMB8 (Homo sapiens): relations recorded in curated interaction databases

PSMB8 interacts with ABCB1 (BioGRID) [PMID 15488952]; ACTN4 (BioGRID) [PMID 26344197]; ADRM1 (BioGRID) [PMID 26344197, 35831314]; APP (IntAct) [PMID 32814053]; ATXN1 (IntAct) [PMID 32814053]; CCR1 (BioGRID) [PMID 33961781]; CCT2 (BioGRID) [PMID 22863883, 33961781]; CCT3 (BioGRID) [PMID 33961781]; CCT4 (BioGRID) [PMID 33961781]; CCT6A (BioGRID) [PMID 33961781]; CCT7 (BioGRID) [PMID 33961781]; CFTR (IntAct/BioGRID) [PMID 26618866]; CLPB (BioGRID) [PMID 33961781]; DHX38 (BioGRID) [PMID 22863883]; DUSP23 (IntAct/BioGRID) [PMID 32296183]; E2F1 (BIND) [PMID 12808131]; EIF4G1 (BioGRID) [PMID 22863883]; ELP6 (BioGRID) [PMID 26344197]; GCN1 (BioGRID) [PMID 22863883]; GNPNAT1 (IntAct/BioGRID) [PMID 32296183]; GRN (IntAct) [PMID 32814053]; HADH (BioGRID) [PMID 26344197]; HEATR1 (BioGRID) [PMID 26344197]; HNRNPM (BioGRID) [PMID 22863883]; HSPB1 (IntAct) [PMID 32814053].
PSMB8 interacts with HTT (IntAct) [PMID 32814053]; IKBKG (BioGRID) [PMID 22863883]; INCA1 (IntAct/BioGRID) [PMID 32296183]; KIF1B (IntAct) [PMID 32814053]; KIF2A (BioGRID) [PMID 35831314]; LSM1 (BIND/IntAct/BioGRID/HPRD) [PMID 15231747, 32296183]; MBNL1 (BioGRID) [PMID 33961781]; MEOX2 (BioGRID) [PMID 32296183]; MRPS9 (BioGRID) [PMID 26344197]; NFKBID (IntAct/BioGRID) [PMID 32296183]; NHLRC2 (BioGRID) [PMID 30397336]; NLRP3 (BioGRID) [PMID 32782149]; NUP35 (BioGRID) [PMID 32344865]; OBSL1 (BioGRID) [PMID 31343991]; OR2A4 (BioGRID) [PMID 33961781]; PAAF1 (BioGRID) [PMID 35831314]; PFDN5 (IntAct/BioGRID) [PMID 32296183]; POLR2G (IntAct/BioGRID) [PMID 32296183]; POMP (BioGRID) [PMID 15944226, 17948026, 33961781]; PPP2R5B (BioGRID) [PMID 35831314]; PSMA1 (IntAct/BioGRID/HPRD) [PMID 7811265, 8206875, 15887188, 22863883, 22939629, 26344197 and 3 more]; PSMA2 (IntAct/BioGRID/HPRD) [PMID 7811265, 15887188, 19193609, 20937868, 22863883, 22939629 and 4 more]; PSMA3 (BioGRID/HPRD) [PMID 7811265, 15887188, 22863883, 22939629, 26344197, 33961781 and 1 more]; PSMA4 (BioGRID) [PMID 9311996, 15303969, 22863883, 22939629, 26344197, 33961781 and 1 more]; PSMA5 (BioGRID/HPRD) [PMID 7811265, 15887188, 22863883, 22939629, 26344197, 35831314].
PSMB8 interacts with PSMA6 (BioGRID/HPRD) [PMID 7811265, 15887188, 17948026, 22863883, 22939629, 26344197 and 2 more]; PSMA7 (BioGRID/HPRD) [PMID 7811265, 15887188, 22939629, 26344197, 33961781, 35831314]; PSMA8 (BioGRID) [PMID 22939629]; PSMB1 (IntAct/BioGRID/HPRD) [PMID 7811265, 14733938, 15887188, 17506986, 17948026, 22863883 and 4 more]; PSMB10 (BioGRID/HPRD) [PMID 15887188, 17948026, 35831314]; PSMB2 (BioGRID/HPRD) [PMID 7811265, 15887188, 22863883, 22939629, 26344197, 35831314]; PSMB3 (BioGRID/HPRD) [PMID 7811265, 15887188, 17948026, 22939629, 26344197, 33961781 and 1 more]; PSMB4 (BioGRID/HPRD) [PMID 7811265, 15887188, 17948026, 22863883, 22939629, 26344197 and 2 more]; PSMB5 (BioGRID/HPRD) [PMID 7811265, 22863883, 22939629, 33961781, 35831314]; PSMB6 (BioGRID/HPRD) [PMID 7811265, 11745344, 15887188, 17948026, 22863883, 22939629 and 3 more]; PSMB7 (IntAct/BioGRID/HPRD) [PMID 7811265, 14733938, 15887188, 16423992, 17948026, 20723761 and 5 more]; PSMB9 (IntAct/BioGRID/HPRD) [PMID 7811265, 14733938, 15887188, 17506986, 17948026, 33961781]; PSMC1 (BioGRID) [PMID 22939629, 26344197, 35831314]; PSMC2 (BioGRID) [PMID 22939629, 26344197, 35831314]; PSMC3 (BioGRID) [PMID 22939629, 26344197, 35831314]; PSMC4 (BioGRID) [PMID 22939629, 26344197, 35831314]; PSMC5 (BioGRID) [PMID 22939629, 26344197, 35831314]; PSMC6 (BioGRID) [PMID 26344197, 35831314]; PSMD1 (BioGRID) [PMID 26344197, 35831314]; PSMD10 (BioGRID) [PMID 35831314]; PSMD11 (BioGRID) [PMID 26344197, 35831314]; PSMD12 (BioGRID) [PMID 26344197, 35831314]; PSMD13 (BioGRID) [PMID 26344197, 35831314]; PSMD14 (BioGRID) [PMID 26344197, 35831314]; PSMD2 (BioGRID) [PMID 26344197, 35831314].
PSMB8 interacts with PSMD3 (BioGRID) [PMID 26344197, 35831314]; PSMD4 (BioGRID) [PMID 26344197, 35831314]; PSMD5 (BioGRID) [PMID 26344197]; PSMD6 (BioGRID) [PMID 26344197, 35831314]; PSMD7 (BioGRID) [PMID 26344197, 35831314]; PSMD8 (BioGRID) [PMID 22939629, 26344197, 35831314]; PSME1 (BioGRID) [PMID 11745344]; PSME2 (BioGRID) [PMID 11745344, 33961781]; PSME4 (BioGRID) [PMID 33961781]; PSMG2 (BioGRID) [PMID 33961781]; PTDSS1 (BioGRID) [PMID 33961781]; REL (IntAct/BioGRID) [PMID 32296183]; RIGI (BioGRID) [PMID 32513696]; RNF11 (IntAct) [PMID 32814053]; RPP38 (BioGRID) [PMID 22863883]; SNX5 (IntAct/BioGRID) [PMID 32296183]; SOD1 (IntAct) [PMID 32814053]; SSUH2 (BioGRID) [PMID 33961781]; ST6GALNAC6 (BioGRID) [PMID 33961781]; STX17 (BioGRID) [PMID 33961781]; TAF1 (BIND) [PMID 12808131]; TAP1 (IntAct/BioGRID/HPRD) [PMID 15488952]; TAP2 (IntAct/BioGRID/HPRD) [PMID 15488952]; TARDBP (IntAct) [PMID 32814053]; TCP1 (BioGRID) [PMID 33961781].
PSMB8 interacts with TENT5B (IntAct/BioGRID) [PMID 32296183]; TRAF3 (IntAct/BioGRID) [PMID 32296183]; TRIM67 (BioGRID) [PMID 36215168]; TRIP13 (IntAct/BioGRID) [PMID 32296183]; UBAP2 (IntAct/BioGRID) [PMID 32296183]; UBE3A (BioGRID) [PMID 29426014]; UCHL5 (BioGRID) [PMID 26344197]; USP7 (BioGRID) [PMID 19193609]; USP9X (BioGRID) [PMID 22939629]; VCP (BioGRID) [PMID 35831314]; WFS1 (IntAct) [PMID 32814053]; WWOX (IntAct/BioGRID) [PMID 32296183]; YJEFN3 (IntAct/BioGRID) [PMID 32296183]; ZMYND12 (IntAct/BioGRID) [PMID 32296183]; ZNF197 (HPRD) [PMID 7811265, 15887188].